# Fibroblast Growth Factor 23 Measurement

Organism: Homo sapiens
Source: DisGeNET, all sources
Class: Laboratory Procedure

Score 0.1 to 0.3 (6):
ABO TBX2 RGS14 ADAMTS13 CNPY1 TMEM252-DT

UMLS: C3272931
